Curated Gene Ontology annotations of one organism
Evidence codes: ISS sequence or structural similarity

oxygen evolving activity (molecular function, GO:0010242)
- psbD (Photosystem II D2 protein): enables, ISS

Organism: Synechococcus phage S-PM2
